Organism: Homo sapiens
Source: ChEA3 tissue library, fibroblast
Content: genes co-expressed with the factor in samples of this tissue

Co-expressed genes (300):
RP11-341N2.5, PPATP1, RPL31P12, NELFA, RP11-90H3.1, NUDT17, INSL4, PCSK2, PRDM7, SYCE1L, ELMOD1, RPL34P31, MCM8, FBXO16, CTD-2651B20.5, SMIM31, CTRC, ATF7IP2, ARID4A, RP11-1016B18.1, RNF212, SIM2, FAM229A, CES4A, AC026248.1,
RPL10P5, TFAP4, TNFRSF1B, GRIN3B, XDH, MXD4, ZNF114, FNBP1P1, FLT3LG, AF111168.1, ZDHHC4, FAM27D1, IGHVII-28-2, FBXO25, MAP1LC3C, RFX4, CDHR4, PRPF4, TTPA, ENY2, RGS10, CYP4F8, CHST12, SIPA1L2, BBIP1,
ILDR1, BNIPL, SEC14L6, RP11-497H16.7, ZNF90, RFFL, MS4A10, RHOF, HPS1, TRHDE, LEKR1, RP11-791G16.2, ADPRS, RP11-157L3.11, HMGXB3, DBR1, ANKRD13C, FLJ42102, SLC2A5, ANAPC16, RP11-864N7.2, GDPD1, SDS, AL136097.1, CEP68,
ATP1A4, COX7C, CTD-3088G3.8, CXorf38, PCDHA5, B3GNT6, HECW1, POLL, TRPM1, CCT6A2P, CACNA1G, BASP1, TECPR1, PLA2G4D, CTB-167G5.6, IREB2, FKTN, ABC7-42404400C24.1, LILRB1, RP11-234A1.1, CSNK1G1, NPAP1P2, SCNN1A, GTF2IP1, SLC33A1,
VWA5B1, NAP1L6P, FFAR4, TBX6, NFIA, LRRC37A5P, CEACAM8, ZNF124, CCDC162P, FCAR, RASL10B, PAG1, QSER1, DNAH3, NLRC3, SLC15A1, RTN4, MRPL48, RP11-270M14.1, ZNRF1, ZNF567, AC000095.12, ZIM3, TRIM73, ANKEF1,
ZNF257, LY9, RCSD1, SOX7, CCR4, RP11-365F18.3, GPR65, C10orf67, SLC67A2, PDE7B, AP005901.1, ZNF154, DMAC2L, TLCD2, RNF125, SGSM1, FAM117A, TLCD4, INAVA, CSMD3, FUT1, AL023806.1, RPL34, AC111200.2, MOV10L1,
SOX6, PIPOX, RYR3, SIGLEC8, TRAF5, SPAG7, SPATA6L, SLC19A4P, POLR2J2, FAM86B3P, CACNG8, NLRP12, DIS3L2, HLA-DPB1, MAP3K13, SVOP, NAALADL2, ITGB6, HADH, COQ6, SYT5, NWD1, MTAP, ZNF682, LAX1,
VASP, EIF2AK1, IDH3A, SLC25A20, EPHA10, RP11-461G12.2, CABP7, CYP4F3, MSANTD1, ZSCAN22, CYP1A2, GIMAP2, TOMM7, SLC52A1, CD200, ACBD6, RSPH9, STX16, CCDC77, TLCD3B, OTUB1, RP11-762H8.2, LRRC1, CORIN, RIMS2,
IZUMO2, AC129778.2, FAM43A, COL9A1, ZNF696, SLC19A3, POLE, DNASE1L3, SLC60A1, FBXO27, PIGK, NSUN5, SULT1C4, ZNF20, SLC37A3, ACAP3, PPP1R10, CCNI2, TMEM145, USP42, PCDHGA6, KCTD19, RP11-730A19.5, CAMK1D, ZCCHC10,
RP1-283E3.4, ZNF876P, CARM1LP, RHOT1, KRAS, REEP2, FAM74A4, LDHAL6CP, PIGR, CATSPERG, PRKAB1, HAUS8, ALDH1L1, GEMIN6, NEIL1, DHX36, TRIM58, COQ4, CD84, UNC45B, INO80D, PKNOX1, ZNF799, CENPP, RPL23,
UNC13C, RPS7P1, COG1, MICOS13, PLA2G12A, CCNI, HLA-DOA, RPL6P27, DOCK8, SEPTIN4, RDH5, DOP1B, HUNK, BAIAP3, IKZF3, BTNL9, POTEI, FAM227A, FAH, GABBR2, ZNF764, ZNF573, USP14, ZNF99, RGMA,
PRKAR2A, CA5A, ITK, CTD-2521M24.4, AMD1P4, C2orf92, C19orf44, PTCD1, ZNF850, LRP2, RP11-390M11.1, RP5-859M6.1, TRPM3, TINF2, LRWD1, ANKUB1, CACNB2, SYF2, KIR3DX1, FRMPD1, ZNF556, RAD52, SACK1F, AK9, SYTL1

Transcription factor: ZNF791 (zinc finger protein 791)
